Organism: Homo sapiens
Source: ChEA3 tissue library, pancreas
Content: genes co-expressed with the factor in samples of this tissue

Co-expressed genes (300):
SUV39H1, SRM, EMD, PPP2R5D, RNF26, MCM2, FAM53A, EPOP, ST6GALNAC4, ENO1, RRP9, ADISSP, UBQLN4P1, BYSL, TWNK, RPL8, CCDC86, GDF1, SMYD5, HMGA1P1, POLDIP2, ABC13-48559800H2.1, PSMD2, HASPIN, DLX4,
CRTAP, KLF16, EIF5A, POC1A, PHF13, SH2D5, RP11-343C2.11, PA2G4, CDC25A, SYDE1, RPL41P2, IRAK1, RGS9BP, ATP5MF-PTCD1, H2AX, PUF60, GEMIN4, U2AF2, KIF2C, CDC20, USP39, LAS1L, RPSAP14, IPO4, AKT1S1,
MCTS2, ATIC, TSPAN17, CSPG5, PRELID1, DPH2, RAB1B, RP11-45M22.4, RP11-110J1.2, RP11-101E3.5, NCAPD3, RASGEF1C, PSRC1, CCT3, POLD2, GAPDH, RP11-312J18.5, HCN2, RITA1, LMNB2, CAD, CDC25B, UBL4A, NOB1, SHC1,
HNRNPLP2, ELAC2, AC093724.2, TUBA1C, EIF3FP3, WDR5, THAP4, PSMD13, NUP93, DPF1, OPRL1, CDK16, NAT10, KIFC1, PLIN3, CCNE1, AC243587.1, HMGN2P5, RP11-496I2.5, FANCG, MRPL37, STIP1, UBA1, HNRNPL, PLK1,
TBC1D25, RP11-805F19.4, GPKOW, UBE2SP1, VARS1, MYBL2, CCDC22, IFRD2, FDX1P1, NOLC1, PES1, SNRPB, UBAC1, ERAL1, PGAM1, ARMC6, SAE1, FANCE, TEX19, PPIAP3, ZDHHC18, RAB5C, PPIAP9, ERFE, SPINDOC,
PTPA, SENP3, RP11-889L3.4, LRRC20, SYCE2, MCM7, C1QL4, PRMT5, HMGN2P3, EEFSEC, CDCA5, SGTA, SSRP1, AHCY, CENPO, DAMA-236L13.20, UCK2, TKT, ENTR1, ABC13-47656900H15.1, EIF4G1, TM4SF19, MEN1, LRFN1, NCAPH,
SIGMAR1, ARAF, DNAAF5, PPM1G, TUFM, CTC-232H10.1, TUBB6, TEAD4, NUP188, CARM1, SPDYE12, ORC1, SCYL1, CYC1, CIB2, PTBP1, SBK3, YBX1P1, WDR46, AC006486.9, ALYREF, GRK6, CKS1BP3, LRRC46, MMS19,
ZMYND19, CENPA, SDHA, RBM42, GOT2, MTA2, DLX2, NLE1, ORAI1, RAB35, RUMY4, PGAM5, SDHAP3, CTDNEP1, RUMY1, UBE2M, FASTKD4, SARS2, INTS15, TSPAN4, MCIDAS, CIMAP1D, CTPS1, RP11-438P9.1, PPP1CA,
RP11-34P1.2, CDCA8, ALDH4A1, FOSL1, HK1, RP11-82H13.2, TUBBP1, STIP1P3, GPR137, RANP1, RFWD3, RPLP0, CDT1, MRGBP, CCDC71, CHST14, HDGF, RP11-343C2.9, MYBBP1A, RCC1L, NCAPD2, PRDM12, PFAS, BAK1, MAP6D1,
WNT5B, SMPD2, RP11-529K1.3, WRAP53, DHX37, RPS26P6, TUBG1, XPO5, POLA2, ACOT7, CNN2P4, CTA-313A17.3, HSPE1P3, PI4K2A, NAA10, ARHGAP19, AC024592.12, GRINA, MYC, RUMY2, XPOTP1, EFTUD2, RP13-395E19.2, RPL29P7, RACK1,
CENPH, SNAPC2, BCL2L12, CDCA4, TSSK5P, INCENP, RACGAP1, HNRNPAB, THOP1, UBQLN4, FGD1, MRPS12, ENTREP3, PEX14, ABCF2, TUBB4B, RAD54L, PSMD3, UNG, PKN3, ULBP3, MRPL12, CTU2, SLC35F2, TUBA1B,
TRAIP, CTC-360G5.8, PSMD8, POLRMTP1, YBX1, PTDSS2, AC005517.3, NOC2L, XRCC6P2, RUVBL2, FOXD2, CFL1, KIF22, ST6GALNAC6, BUB1B, GFY, RP5-1057J7.1, FJX1, IMPDH2, RELA, RP11-53I6.1, ADAM11, ACTG1P15, POFUT1, AC112497.1

Transcription factor: ELK1 (ETS transcription factor ELK1)
